GO term: FAR/SIP/STRIPAK complex
Species: Gallus gallus
Database: Gene Ontology annotations
Description: A conserved protein phosphatase type 2A complex which contains a protein phosphatase type 2A, a protein phosphatase regulatory subunit, a striatin, an FHA domain protein and other subunits (at least six proteins). In fission yeast this complex negatively regulate the septation initiation network at the spindle pole body.
Identifier: GO:0090443
Synonyms: SIN inhibitory phosphatase (SIP) complex; SIN inhibitory phosphatase complex; SIP complex; striatin interacting phosphatase and kinase complex
Parent terms: is a protein-containing complex
Aspect: cellular component
Evidence codes: IBA biological aspect of ancestor; IEA electronic annotation; ISS sequence or structural similarity

Genes annotated directly (1):
- MOB4 (MOB family member 4, phocein): part of, ISS

Genes annotated directly: part of, IEA (8):
- CTTNBP2 (cortactin binding protein 2)
- LOC107051250 (striatin-4-like)
- PPP2CA (protein phosphatase 2 catalytic subunit alpha)
- PPP2CB (protein phosphatase 2 catalytic subunit beta)
- SIKE1 (suppressor of IKBKE 1)
- STK24 (serine/threonine kinase 24)
- STK25 (serine/threonine kinase 25)
- STK26 (serine/threonine protein kinase 26)

Genes annotated directly: part of, IBA; IEA (4):
STRIP2, STRIP1, STRN, PDCD10
